# SPOUT methyltransferase domain containing

Organism: Homo sapiens
Source: HGNC gene groups

Members (8):
- MRM1 (mitochondrial rRNA methyltransferase 1)
- TRMT10A (tRNA methyltransferase 10A)
- EMG1 (EMG1 N1-specific pseudouridine methyltransferase)
- TARBP1 (tRNA guanosine 2 -O-methyltransferase TARBP1)
- SPOUT1 (SPOUT domain containing methyltransferase 1)
- MRM3 (mitochondrial rRNA methyltransferase 3)
- TRMT10B (tRNA methyltransferase 10B)
- TRMT10C (tRNA methyltransferase 10C, mitochondrial RNase P subunit)

Identifier: HGNC group 1294
Parent terms: subgroup of Methyltransferase families grouped by structure
